small-subunit processome assembly (GO:0034462)
Homo sapiens, miEAA, GO Annotations indirect mature

microRNAs (84):
- hsa-miR-1324
- hsa-miR-4482-3p
- hsa-miR-548az-3p
- hsa-miR-92a-2-5p
- hsa-miR-3529-5p
- hsa-miR-5582-3p
- hsa-let-7i-5p
- hsa-let-7a-5p
- hsa-miR-361-5p
- hsa-let-7b-5p
- hsa-miR-6836-5p
- hsa-miR-3677-5p
- hsa-miR-202-3p
- hsa-miR-6764-5p
- hsa-miR-6840-3p
- hsa-let-7c-5p
- hsa-miR-4640-5p
- hsa-miR-2115-3p
- hsa-miR-382-3p
- hsa-miR-758-5p
- hsa-miR-615-3p
- hsa-miR-548ar-3p
- hsa-miR-328-3p
- hsa-miR-655-3p
- hsa-miR-6501-3p
- hsa-miR-193b-3p
- hsa-let-7g-5p
- hsa-miR-4500
- hsa-miR-4726-5p
- hsa-miR-5093
- hsa-miR-2278
- hsa-miR-100-5p
- hsa-miR-548an
- hsa-miR-124-3p
- hsa-miR-196a-5p
- hsa-miR-4458
- hsa-miR-1915-3p
- hsa-miR-548a-3p
- hsa-miR-7-5p
- hsa-miR-7977
- hsa-miR-200b-3p
- hsa-miR-3918
- hsa-miR-6831-5p
- hsa-miR-7159-3p
- hsa-miR-331-3p
- hsa-miR-374c-5p
- hsa-miR-623
- hsa-miR-5582-5p
- hsa-miR-4533
- hsa-miR-186-5p
- hsa-miR-3927-5p
- hsa-miR-218-5p
- hsa-miR-3927-3p
- hsa-miR-98-5p
- hsa-miR-31-5p
- hsa-miR-548c-3p
- hsa-miR-6735-3p
- hsa-miR-6828-5p
- hsa-let-7f-5p
- hsa-miR-4726-3p
- hsa-miR-526b-5p
- hsa-miR-6510-5p
- hsa-miR-218-2-3p
- hsa-let-7e-5p
- hsa-miR-548e-3p
- hsa-miR-429
- hsa-miR-548f-3p
- hsa-miR-484
- hsa-miR-6895-5p
- hsa-miR-4524b-3p
- hsa-miR-584-5p
- hsa-miR-325
- hsa-miR-379-5p
- hsa-miR-3202
- hsa-miR-26b-5p
- hsa-miR-6132
- hsa-miR-8084
- hsa-miR-101-5p
- hsa-miR-29b-1-5p
- hsa-miR-628-3p
- hsa-miR-4528
- hsa-let-7d-5p
- hsa-miR-200c-3p
- hsa-miR-4694-3p
